# PMC6103977-12864 2018 4982 MOESM3 ESM.xlsx-TableS8 Prot Netw DOWN S4 e-Unnamed 8

Organism: Homo sapiens
Source: Enrichr library Rummagene signatures
Set type: gene sets mined from supplementary tables of open-access papers
Resource: https://rummagene.com/

Labelled down (31):
- ALDOA (aldolase, fructose-bisphosphate A)
- APOA1 (apolipoprotein A1)
- ARF1 (ARF GTPase 1)
- ARHGDIA (Rho GDP dissociation inhibitor alpha)
- CAP1 (cyclase associated actin cytoskeleton regulatory protein 1)
- CAPZA1 (capping actin protein of muscle Z-line subunit alpha 1)
- CFL1 (cofilin 1)
- FGA (fibrinogen alpha chain)
- FGB (fibrinogen beta chain)
- LDHB (lactate dehydrogenase B)
- MIF (macrophage migration inhibitory factor)
- P2RX2 (purinergic receptor P2X 2)
- PDCD10 (programmed cell death 10)
- PDCD6 (programmed cell death 6)
- PFKL (phosphofructokinase, liver type)
- PSMA1 (proteasome 20S subunit alpha 1)
- PSMB1 (proteasome 20S subunit beta 1)
- PSMB6 (proteasome 20S subunit beta 6)
- PSMC1 (proteasome 26S subunit, ATPase 1)
- RAB1A (RAB1A, member RAS oncogene family)
- RALA (RAS like proto-oncogene A)
- RHOC (ras homolog family member C)
- RPL13 (ribosomal protein L13)
- RPL24 (ribosomal protein L24)
- RPS13 (ribosomal protein S13)
- RRAS (RAS related)
- S100A10 (S100 calcium binding protein A10)
- SOD1 (superoxide dismutase 1)
- STX3 (syntaxin 3)
- UBE2N (ubiquitin conjugating enzyme E2 N)
- UBE2NL (ubiquitin conjugating enzyme E2 N like (gene/pseudogene))

Study: PMC6103977
